Transcription factor: Hoxc12 (homeobox C12)
Species: Mus musculus
Database: TFLink, small- and large-scale evidence

Targets (1312):
Ttc33 Plpp1 Ceacam2 Myadml2 Ap5m1 Eif2b4 Dgat1 Mthfd1l Nipsnap3a Lamtor2 Sde2 Laptm5 Plekhg2 Myrf Tomm40 Rgs19 Glcci1 Katnip Gm15217 Clec4g Cmtr1 Lsmem1 Slu7 Pomt1 Ubxn8
Parp16 Mageb3 Gbp9 Creb3 Rbm17 Rassf2 Phpt1 Tbc1d24 Nosip Syne3 Bcl7c Nrxn2 Hhex Zfp384 Cbx5 Slc1a2 Hnrnpk Nop14 Pkn1 Nthl1 Trpm8 Gpr19 Ugt1a6a Dpysl5 Rabgef1
Kdm4a Prkag2 Gpr35 Parp9 Qtgal Slc11a1 Chtf8 Rab5c Or10aa1 Paxbp1 Sesn2 Hs6st1 Adamtsl2 Gm49486 Map9 Vdac2 Oasl1 Epha4 Cpne3 Gstt3 Kcng1 Cd79b Hectd4 Sfpq Golph3
Aldh7a1 Mrpl28 Pnpt1 Il16 Slc35b4 Tnip1 N4bp2l1 Etnk1 Washc3 Prpf19 Suox Rchy1 Adgrg1 Ankrd46 Eps8l1 2610318N02Rik Slc12a6 Rab5a Snx29 Pold4 Plch2 Sh3bp4 Pcna Was Zbtb26
Arl6ip6 Aicda Vim Mcm8 Pxn Arhgef17 Wrap73 Paip2 Luzp1 Prmt5 Izumo1 Yipf1 Srpra Arfgef2 Rassf4 Ifitm2 Wdfy4 Dnajc13 Bhlhe41 Arhgef3 Nupr1 Ak5 Ift80 Pgs1 Nr0b2
Trim2 Erich6b Lamb2 Pex11a Gm10719 Smim41 Itga2b Dnase1 Pcsk4 Tfb2m Ablim1 Mrpl11 Poglut3 Bco1 Begain Aurkaip1 Got1 Anks1 Xrcc4 Tmem39a Tnip3 Rab3a Amigo1 Klk11 Snx3
Crip1 Mpnd Hk2 Rnase2b Ceacam1 Cyrib Rabif Gngt2 Pld3 Pi4k2a Ngdn Tnfaip8 Slc35a5 Gadl1 Pik3ap1 Ces1d Cdnf Dmpk Lss Irf7 Dapk2 Vps8 Tmcc3 Cpn1 Atp5mc2
Pepd Tbl2 Retreg2 Tekt1 Fbxo46 Zfp287 Postn Kmt5c Exoc7 Trpa1 Slc15a3 P2rx3 Psme2 Tnrc6c Gipc2 Ighv1-67 Dennd4b Isy1 Il1r2 LTO1 Mphosph8 Hnrnpa1 Xpa Vamp1 Mia2
Syt11 Ubiad1 Wiz Dnase2a Plgrkt Iqcb1 Lrwd1 Ppp1r16a Hvcn1 Csnk1g1 Niban3 Ankrd2 Rptor Fetub Cc2d2a Enkur Vps26a Akap7 Oasl2 Pank2 Clic1 Meltf Hoxa7 Wdr38 Tmtc3
Fcrla Arid5a Psme3 Tmie Best3 Ak1 Gm11168 Dennd11 H2-Eb2 Dus3l Agtpbp1 Pcca Rhof Tbc1d1 Ccs St6galnac6 Trim25 Pcgf1 Mta3 Cacnb2 Vps33b Ctxn3 Tmed2 Arl10 Gtf2f1
Recql4 Cfap251 Sppl2a Lrpap1 Eif2ak1 Gtf2a1 Pole2 Tceanc Meak7 St8sia4 Tst Nudt13 Lep Rps19 Lyrm7 Coro1a Shb Isoc2b Grin1 Ggta1 Ace Gm525 Agrp Nradd Cd9
Ier3ip1 P3h1 Ell3 Cd40 Mapk10 Cd79a Cited2 Tmem222 Cdcp2 Cep95 Slc23a2 Ppp1r12c Hnf1b Rab2b Maskbp3 Supt5 Ppp2r1a Lypd5 Ebf1 Abtb1 Ca14 Cep250 Nudcd3 Parp4 Mbd4
Ero1b Reep6 Zfat Eif4g1 Ift140 Tac4 Map3k13 Aspscr1 Elapor1 Perm1 Epn1 Fnbp4 Apold1 Spry2 A930009A15Rik Zfp629 Hspa9 Ube2i Wsb2 Ints8 Akap8l Tmed8 Atp5me Gsk3a Pou2af1
Usp21 Aamp Tcof1 Naga Zp1 Il1rn Mamdc4 Fgd3 Gskip Zfp146 Pknox1 Lrrc74b Lrrc3c Ank2 Nrg4 Lman2 Dnajc17 Mtco1 Cyp2d22 Sec14l2 Prkrip1 Msl1 Pnn Toe1 Zbtb6
Smtn Myd88 Mynn Ipmk Rsrc2 Zfp219 Prkag3 Gla Brd2 Zfp664 Park7 Il6ra Dapk3 Gtpbp2 Mindy4b-ps Sinhcaf Tra2b Mmp14 Mthfr Rnaseh2b Stard10 Npm2 Atg4d Ppp1r8 Bpgm
Nod2 Olfm5 Ddx31 Cntn2 Grhpr Ccng2 Map3k2 Exoc3l2 Mnt Dda1 Gatd3a Aph1a Chchd2 Nupr2 Arhgap39 Mroh1 Mif Arhgap25 Mrpl23 Sh3pxd2a Mogat1 Limk1 Tmem245 Zfp1008 Slc25a46
Omp Gmfg Hebp1 Osbpl10 Zkscan17 Zmynd8 Agpat5 Tifab Stambpl1 Zfyve19 Erp44 Cdc42ep3 Strn3 Zfp663 Sypl1 Gas2 Acsl6 Megf9 Fem1b Mybpc2 Mob3a Cmtm7 Hip1 Pcolce Plek
S100a3 Mindy3 Ehbp1l1 Ccdc18 Hras Septin2 Ano3 Btnl1 Sacs Nlrp1a Son Scly Copg2 Igkv1-135 Cep170 Dph3 Bad Top2b Cd69 Aak1 Srbd1 Phip Letmd1 Pbld1 Nr4a3
4930519G04Rik Clptm1l Stpg1 Arhgap4 Pik3r2 Ctdnep1 Camk2a Rasgrp2 Nfic Orai3 Calhm3 Tex44 Afmid Sash3 Tnfrsf23 Elp5 Trim47 Iqsec1 Fli1 Sdc4 Upk3bl Sgo1 Fkbp1b Grk5 Oxnad1
Hddc3 Lonp1 Ank1 Rmi1 Kif20a Capzb Cd82 Dusp15 Clec4a3 Rhobtb2 Hsp90aa1 Id2 Rln1 Mcm7 Smpd3 H2-Ab1 Tcf25 Mxd3 Pde2a Pick1 Fbxo30 Spint1 Osbpl9 Gbf1 Pdxdc1
Ankhd1 Lck Orc3 Mpst Sec24a Acsl1 M1ap Rpl23a Arhgap22 Clk2 Sntn Plxnb2 Ubxn11 Atr Cops4 Th Smc6 Mis12 Tada3 Dalrd3 Fignl1 Slc25a23 Dpp7 Taok1 Ndufb7
Xtbd1 Trappc3l Rundc3b Mmgt2 Or13j1 Clcn6 Tmbim4 Brox Sned1 Pdlim2 Lfng U2surp Odad4 Ifitm3 Ccnf Fdxacb1 Kmt5a Tox4 Usb1 Hmces Slc11a2 Rpl13a Abr Ubxn1 Hes6
Acad12 Vsir Ifnar1 Adsl Zdhhc7 Nbeal1 Cycs Ptpru Recql5 Abhd17a Tbc1d17 Ankrd63 Hnrnph3 Plcb2 Synj2bp Awat2 Hexd Rtkn Map4k2 Il4i1 Sfi1 Sult2a6 Tfeb Grep1 Rnf145
Zkscan6 Zfp998 Scarb1 Kcnk13 Eif2b2 Akap1 Smg5 Zfp668 Ldb3 Hmgcr Tef Slc47a2 Cnppd1 Csnk1g2 Pcdhac1 Baz1a Socs4 Akap10 Dedd Atpaf1 Trbv16 Tpo Hspa5 Cabp1 Sh3tc1
Caskin2 Hdac10 Mrps23 Ttc3 Dennd1c Blvra Tpst2 Iqcc Pafah2 Gfi1b Fscn2 Smc4 Zfand2a Astl Dna2 Timeless Ddx19b Mt-Cyb Creld1 Inhca Fut7 Zfp592 Stk25 Tmem163 Erich3
Klhdc8b Pten Vcan Atp6ap1 Mef2c Slc5a11 Dele1 Ube4b Ggt7 Lsp1 Pnkd Ppm1f Kcnh3 Mrps35 Dyrk4 Polr2g Ddit4 Mark2 Mrpl27 Tbrg4 Mcts2 Ddx42 Gm10715 Slc44a4 Ncor2
Thrap3 Ntng2 Plekhh3 Angel1 2810408A11Rik Ercc6l2 Hcar1 Il12a Top3b Mmachc Igkv2-112 Pqbp1 Zfp69 Ctdspl2 Ube2q1 Fam237b Natd1 Map2k1 B3gat1 Aldh6a1 Gpr37 Gm20441 Pla2g4a Chst3 Amz2
Acbd7 Nap1l4 Anapc11 Smad6 Tmem135 Zbtb42 Col9a2 Dmwd Gm10717 Cyth3 Gm10718 Trim44 Snupn Lasp1 Akt1s1 S100a10 Alkbh7 Lta Dnah1 Spocd1 Vps33a Stxbp1 Arhgap27 Cpeb3 Lifr
Fam168a Tmem69 Rassf1 Mtnd5 Asap1 Fhip1b Ndel1 Exoc5 Tmprss11b Entpd7 Fastk Ighv8-12 Eef1akmt2 Acy1 Ninj1 Dennd3 Mterf2 Dusp2 Tmem267 Gfy Acot8 Uhrf2 Ccdc47 Tpp2 Irf1
Guca2b Snx8 1700003F12Rik Snx1 Hdhd2 Cngb1 Syne4 Tanc1 Aktip Fkbp7 Smim18 Napa Cdc25b Tor2a Myo7a Rpl18a Scrn3 Mgme1 Ppp1r16b Bbs4 Chchd4 Grk4 Septin12 Robo2 Gm10778
Tle2 Dpf1 Rab37 Tnk2 Etfb Gm16181 Pde4d Irak3 Cep295 Ehd3 Fam110a Atf7ip Unc5cl Nek2 Glis3 Dnaja1 Slc10a6 Gm21411 Slc35f6 Cux1 Gm10722 Cdc40 Ppp2r2d Zfp935 Cdc37l1
Arhgef1 Pxk Phlpp1 Hsdl2 H2-D1 Mrps33 Meikin Ciao2b Grn Ints3 Rab28 Slc38a10 Mtnd1 Pbld2 B2m Cse1l Rrm1 Cic Ezh2 Kif23 Fimp1 Cbll1 Errfi1 Tsen54 Hip1r
Phactr2 Wdr93 Bpifa5 Mapk11 Phf21b Rab11fip4 Calm1 Plekhm1 D2hgdh Lrrc32 Gsn Midn Rora Ppox Ucp2 Tcf7 Pidd1 Morc3 Zfp523 Apobec4 Irag1 Ppp1r18 Atosb Cdh23 Samd14
Pttg1ip Pcgf2 Plekho1 2410002F23Rik Cux2 Hfe Trim66 Prlr Timm13 Arpc4 Snrpd3 Slamf7 Slc30a5 Prx Vcl Rbm28 Zfp706 Cmc2 Pkn2 Ak2 Gpr137 Ints9 Bcl3 Ptdss2 F8
Cenpn Fuca2 Trpv2 Tnpo3 Dnase1l3 Smdt1 Btbd19 Csnk1e Rnaseh2a Hmcn2 Tiam1 Epha5 Adgrd1 Mapre2 Esd Twf2 Pde8a Hmbox1 Cep63 Mid1 Gramd1a Tmed5 Mesd Ubqln4 Itih5
Timm17b Ciz1 Pi16 Rbmxl1 Csf1 Ca11 Alad Drc7 Mthfd2 Ccdc163 Rffl Snx5 Hat1 Atp8b2 Zswim2 Traf3ip3 Golga1 Atp5mc1 Ywhag Cwc25 Mib2 Pheta2 Sap30bp Fam53b Ncf4
Ubqln1 Tnfrsf26 Igll1 Ctsc Gas7 Efhd1 Hdlbp Pfkfb4 Ccdc171 Gmeb1 Abcf3 Cibar2 Ddx51 Selenov Dhrs3 Akap12 Jade1 Rpl38 Rbpms2 Naglu Ybey Cpxm2 Llgl1 Or2y1 Map3k10
Slc26a9 Ipo13 Arrdc1 Hira Wbp11 1700001K19Rik Ppp1cb Slfn5 Slc17a9 Ntn3 Spata13 Ruvbl2 Ttyh3 Il2ra Zscan22 Ate1 Gm17349 Irak2 Traip Tlnrd1 Abi3 Haus8 Lin52 E030018B13Rik Hipk3
Fam234a Afg2a Tk2 Strada Dhrs7b Irf8 Stam R3hcc1 Relt Ppp1r11 Acaa1a Tcirg1 Pkdcc Arpc5 Spata19 Angptl4 Ergic1 Steap3 Arhgef19 Pold1 Dux Fat1 Srd5a3 Cdk9 Acsf2
Klk4 Pank3 Mzf1 Tbc1d22b Ighv4-1 Camp Zdhhc12 Zc3h7a Samd15 Rnf7 Dll1 Tubg2 Zdhhc4 Slc25a21 Selplg Map6d1 Mettl21a Nt5c3b Cdkl1 Nr6a1 Dnajc21 Plxna3 Mad2l1bp Spn Tshr
Gnas Cab39l Pank4 Trmt9b Rpl39 Prkcd Cd22 Cul2 Mvb12b Alpl Carinh Ccl9 Prob1 Tmem170 Gmip Ppm1a Flywch1 Emid1 Pik3ip1 Gpr142 Rgl1 Rai1 Lclat1 Rgs10 Arhgap18
Cds2 Itln1 Eme1 Nsmce4a Paf1 Akt2 Nat10 Ttc39b Celf6 Cenps Atf5 Ppp2r5d Hinfp Ces4a Pgk1 Arfip1 Zdhhc19 Cd226 Dock2 Spsb4 Krr1 Ubn1 Sec16a Mdh1 Siglecg
Ccdc12 Med29 Ptpn6 Mtnd6 Nipal3 Igfbp2 Ppp2r5b Amdhd2 Krabd3 Il2rg Rcc2 Pomp Matk Tnni2 Acly Lrrfip1 Setdb2 Nsun5 Phka1 Sardh Kcnt1 Mbd6 Il6st Pde4b Tbcd
Actl7b Mul1 Arap1 Psmc4 Sapcd2 Tmem80 Rsph14 Lamc1 Ezh1 Ormdl3 Dlgap4 Rac2 B3gnt3 Fut10 Mbnl1 Psma1 Alkbh8 Nfat5 Topbp1 Dzip1l Mon2 Ahcyl2 Zmynd10 Dazap1 Cnpy4
Izumo4 Wdhd1 Diablo Actr6 Ppp2r5a Ftl1 AU040320 Adap1 Upf3b Zfp143 Stard6 Spink8 Gabrb2 Bcl11a Calm2 Pianp Mgat4a Septin1 Oosp1 Eif2s2 Cnot3 Slc12a4 Leng8 Bcl2l10 Dop1b
Rab6b Tmem65 Hpca Hsp90b1 Slc37a3 Pate2 Fstl1 Ube2d3 4930503L19Rik Ift81 Hycc1 Tfr2 Amn1 Rock2 Eif3a Tulp2 Suz12 Itga4 Wasf1 Egfl7 Myh14 Or1o4 Hgd Pdia3 Atxn2
Dok3 Kcnk4 Ifi211 Igkv2-137 Myl9 Gm21738 Gcnt1 Sh2d3c Zeb2 Fes Pkig Catsper2 Tpd52 Hsd17b14 Gprin2 Rcsd1 Rasal1 Foxk1 Snx17 Ggnbp2 Dnaja3 Tcf4 Impdh1 Ighv1-66 Spag5
Taf6 Sf3b1 Mmp9 Fam111a Ddx27 Tkt Atp6v0d1 Invs Clcn7 Hapln2 Gm10720 Mpv17l2 Zswim3 Ptch1 Mpdu1 Rmdn1 Canx Susd3 Arhgap45 Ezr Ube2e3 Kcnq5 Dbn1 Ckap2l Nsun3
Dhx33 Ndor1 Tnr Tor4a Eml6 Tha1 Or1o3 Acp6 Brpf3 B9d1 Mtnd2 Jag2 Bcl2l12 Ptpa Neurl4 Mtcl1 Serpinb6b Usp39 Faap20 Il21r Rab36 Tmem210 Mars1 Shank1 Mrps15
Calm3 Rtca Klf9 Zcchc8 Trim40 Gna15 Depdc5 3110070M22Rik Zfp688 Septin9 Cdc5l Polr1e Dbp Gys1 Abhd11 Ccl25 Sh3rf3 Fcnb Por Atp6v0a2 Pde11a Arl8a Rhoh Rab40c Wapl
Dnajc8 Phf14 Ndrg1 Rtn4ip1 Mcf2l Vamp4 Lrrn3 Tet3 Evc Muc5ac Atp6v1b2 Ttll9 Tgif1 Tmc5 Klf13 Nutf2 Vars1 Setx Nr1d1 Opn3 Fyn Pip4p1 Cep290 Ccm2 Hmgcll1
Pan3 Slc7a9 Etv4 Mocs1 Cdc20b Derpc Arf2 Tsfm Chd9 Spata31e2 Flot1 Ift122 Camk2d Pygm P2ry6 Rinl Dus2 Mical2 Tln1 Catsperd Itga6 Rnpep Cox19 Tmem167 Igkv2-109
Vps28 Zpbp Hrh1 Zfp646 Prmt3 Crebrf Trappc2b Apbb1 Rangrf Map2k6 Sema4d Neil1
